# Atrasentan

Organism: Homo sapiens
Source: DSigDB
Evidence: text mining of abstracts

Genes named with it (4):
- DIANPH: PMID 21372210, 24265790, 21893995, 21893995, 24722445, 23228194
- EDN1 (endothelin 1): PMID 20102289, 20493452, 20493452, 20497097, 20497097, 23709116
- EDNRA (endothelin receptor type A): PMID 20493452, 21372210, 23709116, 20628432, 20139704, 20727883
- EDNRB (endothelin receptor type B): PMID 20493452, 23698233, 21801593, 23228194, 24486390
